Gene list: TINF2
Species: Homo sapiens
Database: Harmonizome dataset MSigDB Cancer Gene Co-expression Modules
Description: TERF1 (TRF1)-interacting nuclear factor 2. This gene encodes one of the proteins of the shelterin, or telosome, complex which protects telomeres by allowing the cell to distinguish between telomeres and regions of DNA damage. The protein encoded by this gene is a critical part of shelterin; it interacts with the three DNA-binding proteins of the shelterin complex, and it is important for assembly of the complex. Mutations in this gene cause dyskeratosis congenita (DKC), an inherited bone marrow failure syndrome. [provided by RefSeq, Mar 2010] (NCBI Entrez Gene Database, 26277)
Link: http://www.broadinstitute.org/gsea/msigdb/cards/GCM_TINF2
Set type: co-expressed gene
Association: gene-gene associations by co-expression of genes across collections of microarray samples
Measurement: gene expression by microarray or RNA-seq

Genes (40):
- BOD1L1 (biorientation of chromosomes in cell division 1 like 1)
- ZNF274 (zinc finger protein 274)
- COMMD9 (COMM domain containing 9)
- DENND4A (DENN domain containing 4A)
- COQ10A (coenzyme Q10A)
- ABHD16A (abhydrolase domain containing 16A, phospholipase)
- TRAPPC14 (trafficking protein particle complex subunit 14)
- MMAB (metabolism of cobalamin associated B)
- RMND5B (required for meiotic nuclear division 5 homolog B)
- DBNL (drebrin like)
- TTC17 (tetratricopeptide repeat domain 17)
- PRDM4 (PR/SET domain 4)
- PSME3 (proteasome activator subunit 3)
- TEX261 (testis expressed 261)
- ING1 (inhibitor of growth family member 1)
- POLR2M (RNA polymerase II subunit M)
- TADA2B (transcriptional adaptor 2B)
- S100PBP (S100P binding protein)
- BAHD1 (bromo adjacent homology domain containing 1)
- FBXL20 (F-box and leucine rich repeat protein 20)
- TINF2 (TERF1 interacting nuclear factor 2)
- TBC1D22B (TBC1 domain family member 22B)
- RPL7L1 (ribosomal protein L7 like 1)
- ANKRD10 (ankyrin repeat domain 10)
- CRAMP1 (cramped chromatin regulator 1)
- GFM2 (GTP dependent ribosome recycling factor mitochondrial GFM2)
- TBC1D14 (TBC1 domain family member 14)
- SIN3A (SIN3 transcription regulator family member A)
- ANAPC5 (anaphase promoting complex subunit 5)
- DHX29 (DExH-box helicase 29)
- MORF4L1 (mortality factor 4 like 1)
- NSUN5P1 (NSUN5 pseudogene 1)
- NF2 (NF2, moesin-ezrin-radixin like (MERLIN) tumor suppressor)
- METTL17 (methyltransferase like 17)
- DHX37 (DEAH-box helicase 37)
- CNPPD1 (cyclin Pas1/PHO80 domain containing 1)
- SNX33 (sorting nexin 33)
- TBC1D10B (TBC1 domain family member 10B)
- TMEM138 (transmembrane protein 138)
- DDX47 (DEAD-box helicase 47)
